# Brain - Caudate (Basal Ganglia) Female 20-29

Organism: Homo sapiens
Source: Enrichr library GTEx Tissues V8 2023
Set type: genes expressed above or below average in a tissue or tissue sample
Resource: https://gtexportal.org/home/

Up-regulated or higher (100):
AASDHPPT, ACTR3B, ADORA2A, AKAP5, AMBN, ANKRD34B, ANKS1B, ANO3, ARPP19, ARPP21, ATP2B1, CACNA1E, CACNA2D3, CACNB4, CALB1, CDH8, CDKL5, CHRM4, CLVS1, COCH, DACH1, DCC, DCX, DGKB, DGKH,
DGKI, DLX6, DOCK4, DRD1, ELMOD1, ENTPD3, GABRA4, GAD2, GNAL, GPR139, GPR149, GPR158, GPR52, GPR88, GRM3, HPCA, HS3ST5, HTR2C, HTR6, IMPG1, ITFG1, KCNAB1, KCNQ3, KLHL13, LRRC7,
LRRN1, LRRTM2, LRRTM3, MCTP1, MINDY4B, MZT1, NDST3, NETO1, NETO2, ONECUT2, PCDH10, PCP4, PCP4L1, PDE10A, PDE1B, PDE7B, PDP1, PDYN, PENK, PHACTR1, PLCB1, PLPPR1, PLPPR4, PLSCR5, PPP1R1B,
PPP3CA, PPP3R1, PRKCB, PTPN5, RASD2, RGS7BP, RGS8, RIC8B, ROBO2, SCN4B, SHISA9, SLC2A13, SLC35D3, SPINK9, ST8SIA3, STRIP2, SYNDIG1L, SYNPR, SYT16, SYTL5, TAC1, TCAF1, TMEFF1, TMEM196, TOMM70
